Organism: Danio rerio
Source: Alliance of Genome Resources curated wild-type expression
Aspect: zebrafish anatomy

Genes expressed here (7):
- cxadr (CXADR cell adhesion molecule): (Adult, immunohistochemistry) PMID:18062954
- ly97.3 (lymphocyte antigen 97, tandem duplicate 3): (Hatching:Pec-fin, RNA in situ) PMID:27071517; (Hatching:Long-pec, RNA in situ) PMID:27071517; 2 more
- hhex (hematopoietically expressed homeobox): (Hatching:Pec-fin, RNA in situ) PMID:22313811
- rnasel1 (ribonuclease like 1): (Adult, RNA in situ) PMID:18852033
- fgfr2 (fibroblast growth factor receptor 2): (Hatching:Long-pec, RNA in situ) PMID:17259985
- foxa3 (forkhead box A3): (Hatching:Long-pec, RNA in situ) PMID:19011686
- cp (ceruloplasmin): (Hatching:Long-pec, RNA in situ) PMID:16799568

Further genes annotated to more specific terms (3):
anxa4, wwtr1, sox9b

Structure: hepatic duct
A duct that carries bile from the liver to the intestine.
Identifier: ZFA:0001100
Parent terms: is a digestive system duct; part of liver and biliary system
Child terms with annotated genes: common bile duct (3); extrahepatic duct (3)
